bumetanide
Homo sapiens, DSigDB

Evidence: approved drug, PubChem bioassay activity

Targets (17):
- BAP1 (BRCA1 associated deubiquitinase 1)
- CA6 (carbonic anhydrase 6)
- CA14 (carbonic anhydrase 14)
- CA4 (carbonic anhydrase 4)
- CFTR (CF transmembrane conductance regulator)
- CA5A (carbonic anhydrase 5A)
- CA2 (carbonic anhydrase 2)
- MAP4K2 (mitogen-activated protein kinase kinase kinase kinase 2)
- CA1 (carbonic anhydrase 1)
- SLC12A5 (solute carrier family 12 member 5)
- CA7 (carbonic anhydrase 7)
- ABCB1 (ATP binding cassette subfamily B member 1)
- CA9 (carbonic anhydrase 9)
- CA5B (carbonic anhydrase 5B)
- NFE2L2 (NFE2 like bZIP transcription factor 2): Potency 5.8048 uM; Potency 6.5131 uM
- SLC12A1 (solute carrier family 12 member 1)
- CA12 (carbonic anhydrase 12)
